Compound: PD140524
Species: Homo sapiens
Database: Probes & Drugs

Targets (4):
- CTSB (cathepsin B): covalent; biochemical pActivity 5.85
- CTSK (cathepsin K): covalent; biochemical pActivity 7.09
- CTSL (cathepsin L): covalent; biochemical pActivity 7.1
- UCHL1 (ubiquitin C-terminal hydrolase L1): biochemical pActivity 4.26
